Organism: Homo sapiens
Source: ChEA3 tissue library, other lower GI
Content: genes co-expressed with the factor in samples of this tissue

Co-expressed genes (300):
TNPO1, QKI, OSBPL8, CACNA2D1, CDC27, SAMTOR, RBMS1, AZI2, FRS2, SLC36A4, NECAB1, FKTN, POLR2M, SLC22A15, FAM171B, ZNF354C, ABCE1, NEDD1, TIPRL, EPM2AIP1, ZBTB33, MANEA, BPNT2, PIGK, TAF9B,
TRPC1, ZFP1, SMAD5, EXOC5, MTMR6, MDFIC, ERGIC2, ZNF449, LNPK, NMD3, CLIC4, GNPDA2, CFAP97, SMIM13, ATP11C, SMARCA5, GNAQ, WDR47, ANKRD13C, HSPA13, FGF2, MTMR2, ZNF697, RAP2A, SMARCAD1,
SMARCA1, HS2ST1, PYGO1, DESI2, SOCS5, KATNAL1, PPP2R5E, RB1, TWSG1, ZHX1, CCNJ, HCFC2, POT1, ZNF25, PTAR1, MIB1, CUL4B, ETAA1, HECTD2, RAB8B, WDR36, MMGT1, TMEM106B, PIK3CA, PRKCI,
MAP3K7, ACAP2, BMPR2, ELOVL4, ZDHHC17, ZFR, TMX1, ZBTB41, PPP1R12A, LRCH2, CAMSAP2, RNF38, ZKSCAN8, BBS10, MBLAC2, BCLAF1, ZXDB, CHIC1, MAK16, ATAD1, HLTF, NAA30, IMPACT, MARCKS, RNF139,
SPART, ZNF300, RBBP9, G3BP1, ADAM17, GOPC, PHTF2, PRKD3, TMX3, LTN1, PRKAR1A, C18orf54, ARL1, IPO7, UBE2D1, FBXO11, SOCS4, HAUS6, SPATA31H1, RBM27, SEL1L, RCBTB2, SLC30A6, FYTTD1, ADAMTS3,
FAM8A1, KLHL9, RIMOC1, GABPA, DCAF16, STYX, ST6GALNAC3, ZBTB6, ZDBF2, TRUB1, TUBE1, RMP64, EIF2AK2, UBXN2B, SGPP1, ZNF624, CUL2, CEP120, WDR26, APPL1, BMI1, RP11-598P20.3, TRIM23, MOSPD2, CPNE8,
GPR180, DR1, C6orf120, HNRNPLL, FBXO30, MINDY3, PJA2, ZNF260, ARMC1, SLC71A1, ELMOD2, AKAP11, SEPTIN7, INPP5F, TBCEL, TMED8, NEMP1, WDR41, RECQL, MAPK8, TMEM263, EPC2, CPNE3, CGGBP1, SLC25A46,
TIGD7, DIMT1, ASF1A, DCUN1D4, ZFP69B, TMEM64, LYSMD3, POGLUT3, BNIP2, ZYG11B, TAF5, MEX3C, LZTFL1, RB1CC1, NUFIP2, ITGB1, XPO4, STRN, MAP4K5, RBM18, UBE2D3, UBLCP1, GTF2H1, LNPEP, ZMYM1,
CEP85L, C5orf22, DDX6, ATF2, ZNF770, RWDD4, LEMD3, PURB, ZNF92, FEM1B, RANBP6, TNKS2, JMY, MTMR9, KLF12, NLGN1, POGLUT1, GTF3C4, NFYB, ZBTB21, KIAA1586, SS18, RRM2B, ARPP19, DCUN1D1,
ZBTB11, ZNF112, LATS1, EIF3E, NCAM2, DIPK2A, PPP3CB, MTX3, ZNF510, GTF2A1, EFCAB7, SEPTIN10, LRRC40, YOD1, ATG4C, TOP2B, INTS2, CHM, UBXN7, TMED7, ZNF148, ZNF24, BIVM, TRMT1L, C5orf15,
MSL2, PTPN11, ASB7, RBM26, ZNF644, SYNCRIP, GULP1, DCTN4, RAB11FIP2, ZBTB26, PPP3R1, ADAM10, SH3BGRL, QSER1, NAP1L3, ARL5B, NUP58, WDFY1, UBE3A, DDX20, ATP7A, ITGAV, FAM114A2, BAG4, ZNF12,
SIRT1, CRYZP1, G2E3, RFX7, LIN9, UBA6, MAP3K2, MFAP3, TADA1, CASD1, CD109, SIKE1, FASTKD2, XPO1, BZW1, VMA21, TRAPPC13, NUP54, MINAR1, CLOCK, RHOQ, LIN54, CPSF6, CAPZA1, ZMYND11

Transcription factor: RBPJ (recombination signal binding protein for immunoglobulin kappa J region)
